zoligratinib
Homo sapiens, Probes & Drugs

Targets (13):
- SRC (SRC proto-oncogene, non-receptor tyrosine kinase): biochemical pActivity 5.23
- RET (ret proto-oncogene): biochemical pActivity 6.11
- KCNH2 (potassium voltage-gated channel subfamily H member 2): cellular pActivity 5.16
- FGFR4 (fibroblast growth factor receptor 4): inhibitor; biochemical pActivity 6.54
- FGFR3 (fibroblast growth factor receptor 3): inhibitor; biochemical pActivity 7.66
- FGFR2 (fibroblast growth factor receptor 2): inhibitor; biochemical pActivity 8.12; drug target
- FGFR1 (fibroblast growth factor receptor 1): inhibitor; biochemical pActivity 8.04
- HDAC6 (histone deacetylase 6): biochemical pActivity 7.08
- PDXK (pyridoxal kinase): biochemical pActivity 5.68
- KDR (kinase insert domain receptor): biochemical pActivity 5.68
- EPHB6 (EPH receptor B6): biochemical pActivity 8.15
- PDGFRB (platelet derived growth factor receptor beta): inhibitor; biochemical pActivity 6.25
- MAPKAPK2 (MAPK activated protein kinase 2): biochemical pActivity 7.75
